GO term: Golgi trans cisterna membrane
Species: Mus musculus
Database: Gene Ontology annotations
Description: The lipid bilayer surrounding any of the thin, flattened compartments that form the trans portion of the Golgi complex.
Identifier: GO:1990676
Synonyms: trans-Golgi cisterna membrane
Parent terms: is a Golgi cisterna membrane; part of Golgi trans cisterna
Aspect: cellular component
Evidence codes: IEA electronic annotation; ISO sequence orthology; ISS sequence or structural similarity

Genes annotated directly (2):
- Sgms1 (sphingomyelin synthase 1): is active in, IEA; ISO
- St3gal1 (ST3 beta-galactoside alpha-2,3-sialyltransferase 1): located in, ISS; IEA; ISO
